Organism: Mus musculus
Source: Enrichr library ChEA 2022
Set type: target genes near binding peaks of a transcription factor in ChIP experiments
Resource: https://maayanlab.cloud/chea3/

Genes (1349):
Ing4, Mtch1, Psap, Trib2, Fbln1, Rad23a, Slc44a3, Prkar1b, Antxr2, Thada, Hoxa2, Agap1, Atp6v1c1, Oxr1, Phtf2, Dpysl2, Tsc22d2, Nr2f2, Fsip1, Abhd5, Ccdc34, Kcnab1, Nde1, Jph3, Cbr4, Copg2,
Eepd1, Col28a1, Ppp1r10, Nudt6, Igfbp3, P2ry1, Fam98a, Lhx8, Btbd19, Nrg1, Ldb2, Triobp, Frs2, Mtf2, H6pd, Stx18, Hjurp, Ptbp2, Thumpd2, Nfil3, Rgmb, Slc35b3, Anln, Map4k4, Abcg1,
Fmnl2, Asap1, Plk2, Phlda1, Frmd4a, Ifngr2, Thap6, Tmem74, Cpvl, Ninj2, Cdh13, Med30, Asz1, Sytl3, Basp1, Gorab, Tgfb2, Lpp, Cav1, Cyp26b1, Apip, Susd1, Ier5, Col1a2, Sec22b,
Phactr1, Aspn, Rufy1, Tes, Sp8, Lsg1, Rhag, Ndfip2, Arsi, Nos2, Afg2a, Grik2, Fabp2, Atp6v0e2, Nxt1, Nrp1, Grb14, Gbe1, Rrm2, Idh1, Sepsecs, Galk2, Utp3, Setbp1, Mreg,
Cd180, Enpp6, Jag1, Gpr153, Ltbp1, Phex, Ptpro, Rpap3, Rgma, Atp6v1g3, Slc35e3, Prf1, Cdon, Thbs1, Gcnt1, Tm2d1, Emilin2, Cp, Adam12, Id1, Bpgm, Romo1, Aig1, Atp6v0a1, Tex14,
Syne1, Mab21l1, Tpi1, Nsmce2, Wsb1, Il1r2, Plrg1, Pdk4, Lrguk, Coro6, Fndc3a, Fth1, Fndc3b, Slc25a29, Col5a2, Ssu72, Sgpp1, Spp1, Ptx3, Rb1, Ier2, Rplp0, Dip2b, Mecom, Nab2, Ccl8,
Lmbr1, Uvrag, Mrpl33, Peli2, Mpg, Sema6d, Rhobtb1, Gtf2f1, Wnt5a, Akt3, Tomm20, Slc12a8, Arrdc2, Matn2, Pappa, Pik3r1, Napepld, Sema3c, Xbp1, Eif3f, Rspry1, Psmc6, Fads6, Tnfsf9, Mgst1,
Tead1, Zc3h3, Lnx1, Svep1, Dapl1, Gng10, Gsto2, Chd2, Angptl7, Ccnd2, Tjap1, Il1r1, Kera, Gadd45b, Bckdhb, Nckap5, Scamp1, Elmo1, Hmgb1, Kcne2, Bud31, Abcd2, Irx1, Atl2, Klf2,
Mrpl53, Tanc1, Kif26b, Epgn, Epc1, Xrcc5, Tmem176b, Pard6g, Senp1, Txlnb, Gpr135, Wwp2, Cacybp, Atn1, Creb1, Rreb1, Cox6c, Mad1l1, Cdh26, Nfkbil1, Ptn, Stat5b, Aff3, Cops6, Nobox,
Frk, Eif2b3, Gbp2, Palld, Dock4, Bmper, Rps13, Adm, Angptl2, Epn2, Ryk, Nt5e, Asgr2, Slc43a3, Sh3bp5, Irf2bp2, Cast, Dcn, Cdh17, S100a9, Steap2, Tnr, Dkk2, Acvr2a, Slc22a16,
Cat, Prickle2, Immp2l, Rdh10, Saxo6, Taco1, Pfkfb3, Tmem212, Enpp3, Pdlim3, Ranbp6, Dync2li1, Rerg, Htr2a, Tns3, Lrig1, Lsm3, Palmd, Nol4, Shoc2, Cebpg, Zbtb10, Ptma, Cdk20, Slk,
Ch25h, Usp47, Postn, Nap1l5, Arhgap18, Vcan, Sox4, Lrrtm1, Etv6, Cdc40, Txndc16, Gabre, Add3, Lnpep, Hsd17b11, Fam20c, Rdm1, Myo10, Polr2a, Exoc6b, Tax1bp1, Ndufs4, Cdkn1b, Pla2g7, Hnrnph1,
Ppp1r12a, Sack1a, Raf1, Lonrf1, Dlx1, Tasp1, Gla, Galnt1, Pdcd4, Hoxa1, Kcnj2, Cacna2d1, Tll1, Lcorl, Susd2, Hdlbp, Fam20a, Sclt1, Hmgcll1, Rasl11b, Pdgfc, Myocd, Sh2d4a, Cald1, Pld1,
Rbms1, Actb, Jarid2, Hnrnpf, Cd34, Htra3, Clec16a, Mtfr1, Spocd1, Rbbp8, Xdh, Mrpl1, Spen, Rtkn2, Rbm28, Anapc5, Prok2, Casd1, Tyrp1, Stambpl1, Acp2, Hspa5, Minpp1, Tanc2, Ifng,
Hemk2, Arid1a, Kdm6b, Ndufa10, Osbpl2, Nav1, St3gal2, Gldc, Tmc1, Zmiz1, Igf2bp2, Morf4l1, Arpc1b, Trafd1, Ppm1f, Qtman, Pitpnb, Sp3, Baz1b, Arsb, Rab32, Fkbp1a, Samd12, Cdh5, Mat2b,
Klf3, St3gal1, Lrrc17, Nr3c1, Socs3, Cep170, Enc1, Ube2v2, Vopp1, Lats2, Tigd2, Irs1, Cln8, Xtbd1, Fkbp5, Kctd14, Mctp2, Spry4, Trpv3, Samhd1, Cd69, Ksr1, Sik3, Ankrd55, Itpr2,
Pcdh18, Bnc2, Fam53c, Ednra, Rhof, Rnf217, Hspa12b, Cdkal1, Chd6, Mbnl2, Mcm3, Nuf2, Arhgap12, Tmem106a, Gfra2, Cript, Ddit3, Hsd17b12, Itgb3, Cry2, Plcb1, Gtf3c6, Apbb2, Cited2, Cdc5l,
Pla2g15, Ndufb4, Slc35b4, Sdccag8, Ccdc90b, Eea1, Wdr11, Itm2b, Ostm1, Brd2, Vti1a, Stk40, Inhba, Jazf1, Zyx, Camp, Ipo5, Gas7, Cyth3, Slfn14, Edn1, Cobll1, Grpr, Nrp2, Nr2c2,
Grem1, Slit2, Antxr1, Txnip, Fam181b, Tnfrsf11b, Gfi1, Ank3, Twist1, Zfp36, Eps8, Nsmaf, Rnf24, Has2, Smad7, Thbd, Arhgap19, Calu, Zfp36l1, Serpinb2, Mtx2, Uck2, Chordc1, Hint3, Adam28,
Spry2, Mmp2, Rap2b, Pigc, Rfc1, Nme4, Gadd45a, Dysf, Arhgap26, Dbt, Nsfl1c, Galnt13, Cpz, Klf4, Ptgfr, Ahr, Hdac2, Abcc5, Kdelr3, Serpine2, Rbbp9, Tmem65, Klf6, Nxt2, Dnajb6,
Wdr1, Znfx1, Rnf115, Rep15, Ifi209, Zcchc2, Sox9, Aebp2, Bmf, Lrch3, Sec16b, Sh3pxd2b, Trim44, Dusp6, Plac9, Tgm2, Ckap2l, Lonp2, Nop2, Eif4e3, Taf2, Tbx18, Pan3, Cdo1, Socs5,
Traf1, Sgca, Acad10, Gins1, Smyd3, Igsf10, Nudt13, Fggy, Raph1, Rps14, Cutc, Rho, Exoc4, Sparc, Avpr1a, Prdm1, Sat1, Htra1, Musk, Col6a2, Arsj, Ptpn1, Hivep2, Plcl2, Habp2,
Rpl10a, Arhgap24, Crybg3, Ptprn2, Mtpn, Tex261, Twsg1, Cdkn2b, Il1rap, Dock5, Nek2, Cacna1c, Ccdc63, Ldlrad3, Btbd16, Tmtc4, Maml3, Mast4, Eif3a, Plcb4, Sugt1, Ubxn2b, Ccnl1, Kdm5a, Dr1,
Mbnl1, Acbd6, Sema3a, Mcph1, Slc19a2, Slc15a4, Prickle1, Kdm4b, Zfat, Mios, Tll2, Pcdhgc5, Rabif, Hat1, Mchr1, Tnfaip6, Tmem38b, Tcf12, Ptger2, Ifnb1, Vgll3, Emg1, Gem, Ust, Tspan11,
Cubn, Trpm3, Slc8a1, Enpp2, Vangl1, Parva, Flrt3, Magi1, Atrnl1, Myo5a, Meis2, Slc48a1, Nmur2, Galntl5, Slc22a23, Grtp1, Pbx1, Abl1, Rai14, Epcam, Fzd1, Fndc1, Fbn1, Rgs2, Arhgap25,
Tmem44, Afap1l2, Tdrd6, Col3a1, Ugp2, Mfhas1, Wnt5b, Rab17, Rev1, Stim2, Nppc, Csmd3, Fam3c, Spred1, Top1, Cdca2, Sema4c, Patl1, Kbtbd11, Klhl33, Brf2, Ctcf, Fpgs, Il17ra, Lefty2,
Notch2, Cnot12, Mrps18a, Cd93, Taf4b, Naa20, Golim4, Tpm4, Rev3l, Ppp1r3c, Nfe2l1, Nrf1, Kdm6a, N4bp1, Irs2, Haao, Anxa1, Fgf23, Gnb5, Selenbp1, Nfat5, Lrrc8d, Msc, Pgs1, Dad1, Plxdc2,
Anapc1, Unc13c, Ythdc2, Cachd1, Eeig2, Cc2d2a, Fbxo4, Tpx2, Fmo5, Tmem192, Tbx15, Rnf149, Sned1, Tgfbr3, Fam110b, Id3, Ccnyl1, Btbd3, Gas6, Crim1, Cx3cr1, Lpar4, Sh3rf1, Fcrlb, Ddx3x,
Ift56, Ccdc13, Pecr, Flt1, Ggta1, Colec12, Rnd3, Ier5l, Tmem164, Robo1, Anxa11, Rps3a1, Cdk1, Ptpn13, Paxip1, Lgals1, Rpia, Tekt3, Atoh8, Galnt7, Boc, Svil, Marcks, Rnf216, Intu,
Tssk6, Ptpn4, Ccr7, Ccni, Tlr1, Efna5, Hdgfl1, Maz, Cd248, Aak1, Vgll4, Nedd9, Snx19, Spink13, Top2b, Bmp3, Pdss1, Ebf1, Egfl7, Actn4, Wdr75, Fam50b, Ecm2, Nfia, Tmem17,
Syt11, Serbp1, Izumo1, Ippk, Prdx1, Mylk, Slc15a2, Slc25a26, Nudt9, Il27, Calcrl, Tbc1d1, Mamdc2, Pdlim5, Ifitm2, Podxl, Csnk1a1, Slco3a1, Kctd15, St8sia2, Cdc14a, Ubb, Iqsec1, Ralyl, Slc38a2,
Dpp9, Bcl11b, Tnpo3, Tnfsf11, Smpd3, Insig1, Slc14a2, Mkln1, Dusp14, Scin, Sgk1, Lin7a, Angpt1, Sucla2, Pde1a, Nedd4, Foxo1, Gprin3, Lztfl1, Neo1, Mgst3, Eri3, Mapk14, Ass1, Mrps25,
Pnrc1, Smndc1, Fads1, Vegfc, B3galnt2, Hgf, Filip1l, Trim52, Ergic1, Cxcl12, Pgap1, Lmo4, Anxa2, Rcn1, Rbms3, Nfe2l3, Col12a1, Ola1, Hibadh, Fbxl17, Bbs9, Sorl1, Vegfa, Ppp2r3a, Irf2,
Gxylt2, Egfr, Pcgf5, Tmem174, Cox10, Usp24, Malt1, Eapp, Gsto1, Sec61g, Aktip, Sash1, Lef1, Mrps30, Cdkl4, Gpr156, Adamts12, Dclk2, Pias1, Ampd3, Gdnf, Dock1, Clip1, Scgb1a1, Ppp1cb,
Ccl2, Snx33, Rybp, Adcy7, Pawr, Atxn1, Spink4, Zcwpw1, Lpl, Nr3c2, Acot11, Srp9, Slc16a12, Fgfr1, Auh, Smad2, Rassf2, Cuedc2, Scmh1, Atp2b1, Thbs2, S100a6, Zeb2, Fgf10, Abhd11,
Ehmt2, Tbl1xr1, Agfg1, Mmd, Vps13c, Slc38a6, Dgki, Maf, Trub2, Slc3a2, Pgrmc2, Rnf103, Ruvbl1, Chchd3, Atp2a2, Errfi1, Rad23b, Pcbp1, Rgl1, Cnnm2, Sox5, Adra1b, Mocs2, Stat3, Yipf2,
Pdgfra, Jund, Bicc1, Gmds, Srpx, Rasa3, Cdh11, Tmx1, Ints5, Psmf1, Lims1, Ppp1r15b, Ppp1r1c, Arhgap15, Tnfaip8, St7, Rab2a, Dcp2, Dut, Plcxd1, Nmbr, Cecr2, Sfxn5, Klhl25, Ngf,
Cdk5rap1, Slc1a3, Nfe2l2, Runx1, Tm4sf1, Fstl1, Ngly1, Rab4a, Pcdh10, Scfd2, Srgap1, Rbm20, Eef1e1, Epyc, Hk2, Kif16b, Inhbb, Ccdc77, Rarres2, Slc23a2, Ttc21b, Cdr2, Col4a1, Ets1, Eif4a2,
Fmo2, Tbxas1, Cpa2, Cpm, Trps1, Fam107a, Nsf, Plcxd2, Insig2, Mpdz, Cdc42ep2, Ino80b, Dspp, Gnao1, Qpct, Brip1, Thsd4, Galnt9, Slc25a5, Lyplal1, Parp16, Rasa1, Tra2a, Adam10, Chmp4b,
Tmem43, Emp1, Cdc7, Rpusd4, Bckdha, Nampt, Chrm2, Hlx, Ing1, Crabp1, Ptgs2, Capza2, Btg2, Bcat1, Nhlrc3, Krt80, Sorbs2, Crcp, Epha7, Pcdh7, Atp6v1f, S100a4, Slc25a15, Fscn1, Zbtb16,
Cpt1a, Zeb1, Nt5c2, Per2, Nrsn1, Tusc1, Tmem72, Thsd7a, Sirt4, Masp1, Tmem107, Slc7a6, Prss23, Ifit3, Trappc5, Calm2, Pthlh, Cib4, Ctsl, Gtf2h4, Mrpl44, Itpr1, Bmp6, Ppl, Usp8,
Mgst2, Slc39a13, Pard6b, Vav3, Samd9l, Map3k14, Sesn3, Asprv1, Ldhd, Cd47, Daam1, Tnfaip3, Med13l, Mmp13, Mapk1, Tcf7l1, Zxdc, Fmn2, Nfatc2, Efemp1, Creb5, Fam13a, Ccdc80, Pou4f2, Arl4d,
Gas1, Trim24, Slc25a13, Twist2, Itgb8, Trim8, Papss1, Cxcl1, Gipc2, Crbn, Six6, Fus, Atf1, Kpna2, Tbc1d7, Lima1, Cxcl5, Plac8, Sertad1, Psmb7, Atxn2, Serp2, Ttc32, Peg10, Setd5,
Ankrd40, Slpi, Smarca2, Nmnat2, Ski, Traf3ip2, Nfix, Nup54, Dhrs7, Esyt2, Cnbp, Caprin1, Kdm3a, Fnta, Ankrd50, Cnksr3, Wls, Echdc3, Zfand2a, Abca1, Aknad1, Ttc27, Cdc37l1, Usp44, Ebag9,
Fn1, Gpr155, Hmgcr, Adamts1, Adamts5, Kif2c, Ptpn12, Myc, Fam13b, Ubc, Foxq1, Gtf2a1, Rps9, Rgs18, Cxxc5, Col19a1, Lrp6, Bcas1, Emcn, Dsel, Phip, Ccng2, C1galt1, Eif4a1, Peli1, Mrpl45,
Mc2r, Fzd2, Cryaa, Stk38l, Nipbl, Dnajb8, Sstr4, Ush2a, Pkdcc, Rps12, Aimp1, Prr16, Map4k5, Smurf2, Psd3, Exoc2, Tec, Tln2, Gpr84, Vcam1, Umps, Ank2, Ptprq, Acap2, Optn,
Abr, Bahcc1, Tsen2, Adamts16, Flrt2, Tceanc, Chst12, Eeig1, Plekha2, Armc2, Glis3, A1bg, Arnt2, Efnb2, Catsper1, Bcl6, Sp4, Sp140, Lclat1, Dennd2a, Ly86, Akap7, Taf13, Vamp8, Foxk1,
Arf6, Lrrc14, Clec2d, Mat2a, Actl7b, Mapt, Pten, Ahcyl2, Cpa4, Hipk3, Zfp36l2, Rsrc2, Osr1, Ston1, Col4a6, Lax1, Fam110c, Dlg5, Hif1a, Hsd17b6, Klf9, Clec2l, Abhd2, Tmem26, Gad2,
Atp10a, Adcyap1r1, Mmadhc, Nup35, Dapk3, Fbxo28, Eif2b5, Fastkd2, Nedd1, Ghr, Lama4, Hsph1, Bmpr1b, Dio2, Slc38a4, Il6, Wwox, Sgce, Bscl2, Kcns2, Gcgr, Usp50, Gpam, Ebf2, Larp6,
Uba52, Cdc42ep3, Fgf2, Hnrnpa2b1, Ntng1, Pparg, Tbx3, Stard13, Nbea, Psmc2, Syt1, Slc10a2, Vldlr, Dclk1, Sntb2, Wnt16, Arhgap22, Creb3l1, Zranb3, Fmn1, Pde7a, Tle6, Lhfpl2, Hexim1, Atp6v1b2,
Supt3, Hlf, Tead4, Zfand5, Sav1, Strn3, Tank, Kcnma1, Prkg1, Ptgs1, Arvcf, Ppcdc, Cdca7l, Rbm39, Pdzrn3, Zbtb20, Tnrc18, Cask, Hic1, Nfib, Gpc6, Timp3, Adam23, Mkx, Plscr1,
Mdfic, Csgalnact1, Unc5c, Grem2, Nup93, Dusp4, Gfra1, Rassf6, Ablim1, Enah, Shq1, Klf5, Edem1, Lrrk2, Lrrc61, Ext1, Cyp1b1, Osmr, Poc1b, Prkg2, Cdk14, Reep3, Rab3ip, Bhlhe40, Sumo2,
Tex2, Rin2, Etaa1, Nars2, Slc16a9, Smad6, Tktl2, Tpk1, Pcbp3, Tnks2, Ophn1, Wdfy2, Meis1, Il1rl2, Ifnar1, Fbln5, Adipor1, Tmem64, Dhx33, Actbl2, Cwc22, Pabpn1, Hipk2, Csgalnact2, Pid1,
Aspscr1, Usp25, Fam43a, Fosl2, Gfpt2, Eya4, Traf3ip3, Ppp3ca, Ism1, Tnfrsf8, Gnat3, Vim, Terf2, Runx1t1, Ppfibp1, Atp8b4, Dapk1, Pdpn, Tmem106b, Dcbld2

Set: CEBPD 21427703 ChIP-Seq 3T3-L1 Mouse
Study: PMID:21427703
